Disease: schizotypal personality disorder
Species: Homo sapiens
Database: Alliance of Genome Resources disease annotations
Description: A personality disorder that involves a need for social isolation, anxiety in social situations, odd behavior and thinking, and often unconventional beliefs.
Identifier: DOID:10646
Synonyms: Borderline Schizophrenia; Incipient Schizophrenia; Incipient Schizophrenias; Latent Schizophrenia; Latent Schizophrenias; Pseudoneurotic Schizophrenia
Parent terms: is a personality disorder
Evidence codes: IAGP association of genotype and phenotype

Associated genes (1):
- AGER (advanced glycosylation end-product specific receptor): implicated, IAGP PMID:22146151
